Organism: Homo sapiens
Source: miEAA, miRTarBase mature

microRNAs (1):
hsa-miR-744-5p

microRNA set: NOP9
